Odontoblast
Homo sapiens, Enrichr library Jensen TISSUES

Set type: genes or proteins expressed in a tissue or cell type
Resource: http://tissues.jensenlab.org/

Genes (14):
AMBN MSX2 TBC1D19 KAZALD1 AMELX PHEX FBLN7 CPNE7 FAM20C DLX3 NFIC TUFT1 ENAM MMP25
